# SW948

Organism: Homo sapiens
Source: Enrichr library DepMap CRISPR GeneDependency CellLines 2023
Set type: genes whose CRISPR knockout reduces the fitness of a cancer cell line
Resource: https://depmap.org/

Genes (315):
MRPL48 FASN KRTAP5-3 NUDT16L1 HIKESHI MTRF1L THOC6 PIK3CA TOR1AIP2 WDR48 CWF19L1 DMRTC2 LTB4R UBE2S CEP97 CS FBXL6 THRAP3 MYH3 HSF1 KRTAP10-9 ATP5MC2 RANBP1 TAX1BP3 TMEM240
BMP8B CYP4F11 UFL1 LDLRAD1 MTF2 FOXO3B HSPA6 EIF5B TIPE2 IGF2BP2 CRIP3 ARHGAP11A CTBP2 GOLGA6B MRPS35 CNFN VOPP1 TPRKB C17orf58 KIF22 SAP130 NDUFS2 SLC25A22 ADAT3 SOX17
CLHC1 TOX4 MBLAC1 ASCL5 RHOF DDRGK1 CASTOR1 CEACAM6 FOSL1 GPR20 CANT1 GCN1 TWNK GATAD2A SP2 AMFR COXFA4L2 GALE SLC27A1 SLAMF9 MIEF1 PYURF CCDC12 RTTN NUTM2A
C18ORF21 RANBP3 UBE4B AKTIP ENPP7 CACNB3 CPNE2 H4C1 FGFBP3 TOP3B CIT CTNNB1 UQCC3 RNF168 ATP5MG HNRNPA1L2 STT3A COQ5 NUTM1 PEAR1 LLPH ARHGAP30 SMS FAAP100 PTCD1
ILRUN TSSK3 MEIOC INTS14 SINHCAF SLC25A5 BRAP FBXO11 TMEM39B TEN1 RGPD4 UBA6 KMT2D ZFP36L2 MRPS28 NFRKB RILP LAGE3 OR5A1 TWF2 DEFB129 RNF123 ITGB5 ENTREP3 ADCK2
KMT5B ZBTB12 BGLAP STAMBP IER3 FLII PPP6R3 MTIF2 SHC1 DNAJA1 SLC2A1 H3C4 CSH2 DPH1 H1-2 KIFBP TMSB10 SNRNP48 KRAS EPHA10 CBFB CD2BP2 TAF6L MYO18A HNRNPA0
LIAS BAP1 SMIM3 SVBP IMPDH2 RFX5 KIF2C FKBP1A REM1 GOLGA8M NXT1 NAMPT TEX44 NRBF2 ROCK2 ENSA GOLGA8R TDG H2AC8 SSH2 NDUFS3 GP1BB USF1 JUNB INS
COMMD6 PRUNE1 FAM50A GRB14 OR10C1 LRRC37A2 SLC39A10 BTBD9 TCERG1 AQP12B MED10 KRTCAP2 MED24 UBA5 RCC1L HID1 QPCT WDR83OS HOXC10 MRPL54 ASB16 NME2 MEX3A NDUFA6 PAEP
CSF3 DHODH TMEM216 MAZ PABIR1 NUFIP2 ALG10B NPPC PLAC9 WBP1L CHRND AGBL4 C9orf50 CTRB2 MCMBP TLN1 GATD1 MRPL18 PTTG1 YJEFN3 TRNAU1AP C19orf44 FSCN1 VCL MANF
CACYBP SAMD4B RBM15B OST4 FIS1 MXRA7 LMNB1 FERMT3 CD160 COG4 UMOD DHX30 PDZD4 NISCH USE1 ZNF587 KDM8 BARD1 FANCD2 SOX9 SSBP3 XRCC2 MT1X ZNF579 TAF1D
CRTC2 WARS2 NPHS1 CIRSR COX5B MRPL51 MYBL2 ZNF536 CIAO2A SLC4A5 DPM3 H3-4 EGR2 CENPF DRG1 ZDHHC11 SUGP2 MUS81 RHOA TUBB4B UMPS POFUT4 GPATCH1 SCRT1 TMEM165
MRPL58 COA5 KRTAP10-1 SPCS1 ADSS2 ITM2B HIBCH RBSN WDFY3 MRPS30 KLF5 NDUFB4 HNF1A TNPO1 ABHD15 RNF40 AGAP9 VTI1B PRPF39 PAQR4 FOXO3 PDCD6 FEM1B MEST OGFR
GOLGA6D STAG2 SNX17 APH1A LSM12 UBE2V1 ITGAV MRPS6 COX11 SCG5 RAB7A NFE2L3 ARRB1 HAPLN2 CASC3
